Organism: Homo sapiens
Source: Rat Genome Database disease ontology annotations
Evidence codes: IAGP association of genotype and phenotype; ISS sequence or structural similarity

Genes annotated directly (1):
- MYT1L (myelin transcription factor 1 like): IAGP from ClinVar; IAGP from OMIM; IAGP from ClinVar PMID:25741868; 2 more

Disease: autosomal dominant intellectual developmental disorder 39
An autosomal dominant intellectual developmental disorder that has material basis in an autosomal dominant heterozygous mutation in the MYT1L gene on chromosome 2p25.3.
Identifier: DOID:0070069
Synonyms: autosomal dominant mental retardation 39; autosomal dominant mental retardation 39, and obesity; autosomal dominant non-syndromic intellectual disability 39; INTELLECTUAL DISABILITY, AUTOSOMAL DOMINANT 39; MRD39; MYT1L-RELATED CONDITION
Parent terms: is a autosomal dominant intellectual developmental disorder
